PEELING SKIN SYNDROME
Homo sapiens, Enrichr library DisGeNET

Set type: genes associated with a disease
Resource: https://www.disgenet.org

Genes (30):
CARD14 CAST CDSN CHST8 CSTA EDA FLG2 HLA-A HLA-B HLA-C HLA-DQB1 HLA-DRB1 IL17D IL22 IRAK1 KRT10 KRT2 PSORS1C1 RO60 SDS SERPINB8 SS18L1 SSNA1 TGM5 TNFSF13B
TP63 TRAF6 TRPV3 VIP VIPR2
